# carbamoyl-phosphate synthase complex

Organism: Escherichia coli K-12
Source: Gene Ontology annotations
Aspect: cellular component
Evidence codes: IBA biological aspect of ancestor; IDA direct assay; IPI physical interaction

A protein complex that catalyzes the formation of carbamoyl phosphate; comprises a small subunit that binds and cleaves glutamine, and a large subunit that accepts the ammonia group cleaved from glutamine, binds all of the remaining substrates and effectors, and carries out all of the other catalytic events.

Genes annotated directly (2):
- carA (carbamoyl-phosphate synthetase small subunit): part of, IPI PMID:10428826; IDA PMID:4358555; IBA
- carB (carbamoyl-phosphate synthetase large subunit): part of, IPI PMID:10428826; IDA PMID:4358555

Identifier: GO:0005951
Synonyms: carbamoyl phosphate synthase complex
Parent terms: is a catalytic complex; part of cytoplasm
